FLUNISOLIDE ANHYDROUS
Homo sapiens, Harmonizome dataset DGIdb Drug Targets 2026

Link: https://dgidb.org/results?searchType=drug&searchTerms=FLUNISOLIDE ANHYDROUS
Set type: drug
Association: protein-drug associations by data aggregation and curation
Measurement: association by data aggregation

Genes (10):
TBXT GLCCI1 PLA2G4A NR3C1 CYP2C9 CYP2C19 CYP1A2 CYP2D6 CYP3A4 AR
